Organism: Homo sapiens
Source: miEAA, TransmiR Transcription factors precursor

microRNAs (378):
hsa-mir-6779, hsa-mir-4448, hsa-mir-326, hsa-mir-3661, hsa-mir-6511a-1, hsa-mir-590, hsa-mir-1199, hsa-mir-612, hsa-mir-6885, hsa-mir-4784, hsa-mir-623, hsa-mir-92a-2, hsa-mir-10400, hsa-mir-2355, hsa-mir-1227, hsa-mir-3193, hsa-mir-8072, hsa-mir-8078, hsa-mir-3942, hsa-mir-4440, hsa-mir-183, hsa-mir-636, hsa-mir-3164, hsa-mir-3613, hsa-mir-6854,
hsa-mir-4779, hsa-mir-550a-2, hsa-mir-4633, hsa-mir-33b, hsa-mir-941-4, hsa-mir-6773, hsa-mir-1296, hsa-mir-593, hsa-mir-378j, hsa-mir-7-1, hsa-mir-6894, hsa-mir-941-1, hsa-mir-499a, hsa-mir-4637, hsa-mir-3122, hsa-mir-3198-2, hsa-mir-6756, hsa-mir-4523, hsa-mir-4474, hsa-mir-500b, hsa-mir-195, hsa-mir-103a-2, hsa-mir-6802, hsa-mir-3173, hsa-mir-421,
hsa-mir-1255b-2, hsa-mir-8077, hsa-mir-626, hsa-mir-6726, hsa-mir-6721, hsa-mir-6813, hsa-mir-491, hsa-mir-3936, hsa-mir-7706, hsa-mir-6855, hsa-mir-548k, hsa-mir-648, hsa-mir-6800, hsa-mir-4750, hsa-mir-26b, hsa-mir-6081, hsa-mir-6837, hsa-mir-15b, hsa-mir-374a, hsa-mir-9851, hsa-mir-664a, hsa-mir-7705, hsa-mir-3143, hsa-mir-640, hsa-mir-12135,
hsa-mir-30b, hsa-mir-1180, hsa-mir-5587, hsa-mir-1537, hsa-mir-3179-4, hsa-mir-3649, hsa-mir-30d, hsa-mir-3180-5, hsa-mir-106a, hsa-mir-4744, hsa-mir-4690, hsa-mir-7974, hsa-mir-10392, hsa-mir-8089, hsa-mir-6780a, hsa-mir-3163, hsa-mir-6801, hsa-mir-3680-1, hsa-mir-6782, hsa-mir-7850, hsa-let-7i, hsa-mir-3188, hsa-mir-151a, hsa-mir-4751, hsa-mir-6747,
hsa-mir-3180-4, hsa-mir-3115, hsa-mir-6870, hsa-mir-6728, hsa-mir-6833, hsa-mir-6770-3, hsa-mir-586, hsa-mir-6821, hsa-mir-3605, hsa-mir-545, hsa-mir-4665, hsa-mir-6816, hsa-mir-548u, hsa-mir-6871, hsa-mir-4691, hsa-mir-6804, hsa-mir-6847, hsa-mir-941-3, hsa-mir-7844, hsa-mir-6877, hsa-mir-3654, hsa-mir-5091, hsa-mir-3153, hsa-mir-1184-1, hsa-mir-1302-3,
hsa-mir-4733, hsa-mir-595, hsa-mir-3684, hsa-mir-6770-1, hsa-mir-1539, hsa-mir-765, hsa-mir-6858, hsa-mir-6727, hsa-mir-6803, hsa-mir-9901, hsa-mir-3666, hsa-mir-6755, hsa-mir-4667, hsa-mir-3908, hsa-mir-3199-2, hsa-mir-619, hsa-mir-4753, hsa-mir-1288, hsa-mir-4712, hsa-mir-1908, hsa-mir-1233-1, hsa-mir-7112, hsa-mir-643, hsa-mir-153-2, hsa-mir-7111,
hsa-mir-639, hsa-mir-4278, hsa-mir-6826, hsa-mir-6752, hsa-mir-22, hsa-mir-5696, hsa-mir-1538, hsa-mir-335, hsa-mir-4477a, hsa-mir-5001, hsa-mir-664b, hsa-mir-550a-3, hsa-mir-10396a, hsa-mir-3180-1, hsa-mir-6796, hsa-mir-5581, hsa-mir-4738, hsa-mir-4653, hsa-mir-5009, hsa-mir-941-2, hsa-mir-6895, hsa-mir-4680, hsa-mir-6749, hsa-mir-4441, hsa-mir-3677,
hsa-mir-548an, hsa-mir-8071-1, hsa-mir-2278, hsa-mir-96, hsa-mir-7113, hsa-mir-6786, hsa-mir-6806, hsa-mir-624, hsa-mir-658, hsa-mir-1293, hsa-mir-4677, hsa-mir-24-1, hsa-mir-502, hsa-mir-941-5, hsa-mir-6878, hsa-mir-6514, hsa-mir-6719, hsa-mir-532, hsa-mir-1843, hsa-mir-3202-1, hsa-mir-4737, hsa-mir-6825, hsa-mir-4771-2, hsa-mir-5088, hsa-mir-3191,
hsa-mir-6850, hsa-mir-555, hsa-mir-12136, hsa-mir-6734, hsa-mir-4485, hsa-mir-1277, hsa-mir-6818, hsa-mir-939, hsa-mir-4747, hsa-mir-4795, hsa-mir-1234, hsa-mir-659, hsa-mir-4757, hsa-mir-362, hsa-mir-6812, hsa-mir-4263, hsa-mir-6511b-1, hsa-mir-1244-1, hsa-mir-153-1, hsa-mir-3179-1, hsa-mir-18b, hsa-mir-616, hsa-mir-3620, hsa-mir-6777, hsa-mir-6866,
hsa-mir-4449, hsa-mir-6739, hsa-mir-1289-1, hsa-mir-30e, hsa-mir-4258, hsa-mir-4434, hsa-mir-6789, hsa-mir-550a-1, hsa-mir-4473, hsa-mir-877, hsa-mir-6075, hsa-mir-3180-2, hsa-mir-6750, hsa-mir-922, hsa-mir-185, hsa-mir-3136, hsa-mir-6808, hsa-mir-6868, hsa-mir-1292, hsa-mir-6529, hsa-mir-7155, hsa-mir-579, hsa-mir-1238, hsa-mir-6124, hsa-mir-558,
hsa-mir-6820, hsa-mir-3913-1, hsa-mir-4655, hsa-mir-940, hsa-mir-4714, hsa-mir-2467, hsa-mir-4741, hsa-mir-4320, hsa-mir-4660, hsa-mir-7976, hsa-mir-6823, hsa-mir-6759, hsa-mir-4469, hsa-mir-6780b, hsa-mir-10394, hsa-mir-4681, hsa-mir-663a, hsa-mir-634, hsa-mir-188, hsa-mir-1228, hsa-mir-4420, hsa-mir-3180-3, hsa-mir-1226, hsa-mir-4730, hsa-mir-3138,
hsa-mir-1281, hsa-mir-16-1, hsa-mir-6888, hsa-mir-3175, hsa-mir-6790, hsa-mir-625, hsa-mir-5094, hsa-mir-19b-2, hsa-mir-548n, hsa-mir-7110, hsa-mir-500a, hsa-mir-6754, hsa-mir-4254, hsa-mir-3176, hsa-mir-6084, hsa-mir-6743, hsa-mir-30c-1, hsa-mir-6767, hsa-mir-501, hsa-mir-4642, hsa-mir-6831, hsa-mir-4659a, hsa-mir-4295, hsa-mir-660, hsa-mir-4503,
hsa-mir-6768, hsa-mir-4683, hsa-mir-548o-2, hsa-mir-6757, hsa-mir-6508, hsa-mir-4292, hsa-mir-1278, hsa-mir-1233-2, hsa-mir-943, hsa-mir-4467, hsa-mir-4754, hsa-mir-23b, hsa-mir-4782, hsa-mir-4477b, hsa-mir-212, hsa-mir-2909, hsa-mir-10395, hsa-mir-95, hsa-mir-3648-2, hsa-mir-6874, hsa-mir-5695, hsa-mir-4745, hsa-mir-3121, hsa-mir-4644, hsa-mir-3662,
hsa-mir-3657, hsa-mir-3150a, hsa-mir-4317, hsa-mir-6817, hsa-mir-6824, hsa-mir-374b, hsa-mir-3935, hsa-mir-6849, hsa-mir-6883, hsa-mir-6836, hsa-mir-6807, hsa-mir-12114, hsa-mir-6799, hsa-mir-3178, hsa-mir-182, hsa-mir-661, hsa-mir-6840, hsa-mir-644a, hsa-mir-6848, hsa-mir-8075, hsa-mir-3912, hsa-mir-3130-2, hsa-mir-27b, hsa-mir-3621, hsa-mir-4767,
hsa-mir-8055, hsa-mir-553, hsa-mir-641, hsa-mir-3678, hsa-mir-6778, hsa-mir-1225, hsa-mir-6829, hsa-mir-5090, hsa-mir-340, hsa-mir-16-2, hsa-mir-637, hsa-mir-3609, hsa-mir-363, hsa-mir-15a, hsa-mir-4787, hsa-mir-4534, hsa-mir-339, hsa-mir-497, hsa-mir-7845, hsa-mir-3120, hsa-mir-3133, hsa-mir-132, hsa-mir-548t, hsa-mir-5000, hsa-mir-20b,
hsa-mir-3610, hsa-mir-6869, hsa-mir-632

microRNA set: BRD3
